Set: MP:0005319 abnormal enzyme/coenzyme level
Species: Mus musculus
Database: Enrichr library MGI Mammalian Phenotype 2017
Set type: genes associated with a phenotype

Genes (50):
- Sod1 (superoxide dismutase 1, soluble)
- Cyp11b1 (cytochrome P450, family 11, subfamily b, polypeptide 1)
- Mstn (myostatin)
- Slc40a1 (solute carrier family 40 (iron-regulated transporter), member 1)
- Msra (methionine sulfoxide reductase A)
- Por (cytochrome p450 oxidoreductase)
- Sox17 (SRY (sex determining region Y)-box 17)
- Nr1i2 (nuclear receptor subfamily 1, group I, member 2)
- C3 (complement component 3)
- Ada (adenosine deaminase)
- Cck (cholecystokinin)
- Mthfd1 (methylenetetrahydrofolate dehydrogenase (NADP+ dependent), methenyltetrahydrofolate cyclohydrolase, formyltetrahydrofolate synthase)
- Npc1 (NPC intracellular cholesterol transporter 1)
- Slc16a2 (solute carrier family 16 (monocarboxylic acid transporters), member 2)
- Aspa (aspartoacylase)
- Nat8l (N-acetyltransferase 8-like)
- Vnn1 (vanin 1)
- Bbs4 (Bardet-Biedl syndrome 4)
- Cyp19a1 (cytochrome P450, family 19, subfamily a, polypeptide 1)
- Lpin1 (lipin 1)
- Epm2a (epilepsy, progressive myoclonic epilepsy, type 2 gene alpha)
- CYP4F12
- Ampd3 (adenosine monophosphate deaminase 3)
- Ptgs2 (prostaglandin-endoperoxide synthase 2)
- Ces1g (carboxylesterase 1G)
- Chkb (choline kinase beta)
- Sod2 (superoxide dismutase 2, mitochondrial)
- Col1a1 (collagen, type I, alpha 1)
- Sirt3 (sirtuin 3)
- Spr (sepiapterin reductase)
- Atp8a2 (ATPase, aminophospholipid transporter-like, class I, type 8A, member 2)
- Sh3bp2 (SH3-domain binding protein 2)
- Col18a1 (collagen, type XVIII, alpha 1)
- Nox1 (NADPH oxidase 1)
- M6pr (mannose-6-phosphate receptor, cation dependent)
- Pah (phenylalanine hydroxylase)
- Tymp (thymidine phosphorylase)
- Fstl3 (follistatin-like 3)
- Nmnat3 (nicotinamide nucleotide adenylyltransferase 3)
- Timp2 (tissue inhibitor of metalloproteinase 2)
- Serpinb9 (serine (or cysteine) peptidase inhibitor, clade B, member 9)
- Acacb (acetyl-Coenzyme A carboxylase beta)
- Nos2 (nitric oxide synthase 2, inducible)
- Pde3b (phosphodiesterase 3B, cGMP-inhibited)
- Lyz1 (lysozyme 1)
- Upp1 (uridine phosphorylase 1)
- Dhcr7 (7-dehydrocholesterol reductase)
- Gusb (glucuronidase, beta)
- Agt (angiotensinogen)
- Gckr (glucokinase regulatory protein)
